Cleft lip and alveolus ORPHA:141291
Homo sapiens, Enrichr library Orphanet Augmented 2021

Set type: genes associated with a disease
Resource: http://www.orphadata.org/

Genes (104):
GRHL3, CLDN4, SP6, ITGB6, SEMA3F, LAMC2, KLK8, C6orf132, GPR87, EHF, MAL2, DUOXA1, ITGB4, ALDH3B2, NTF4, PPP1R13L, KRT14, ZNF750, LGALS7, MSX1, SCEL, CDH1, PTPRF, NHSL3, FERMT1,
PKP3, TRIM29, ARHGEF16, LY6D, S100A2, KRT19, IRF6, DSC3, SDR16C5, RHOV, S100A14, JUP, KRT6A, GRB7, LAD1, SERPINB13, CLCA2, PPL, GJB4, IVL, TACSTD2, ADGRF4, C1orf116, KRT6B, DSP,
DMKN, GJB5, TMEM54, OVOL2, KRT16P6, PRSS22, KLK5, RNASE7, COL17A1, FOXN1, LGALS7B, KRT5, NECTIN4, SPRR1A, SPRR1B, LAMA3, MST1R, FXYD3, KIAA1217, KRT16, CLDN1, SFN, IL20RA, SDC1, ESRP1,
CALML3, KRT15, KRT17, TP63, OVOL1, ANO1, PKP1, SERPINB5, CDH3, FGFBP1, GJB3, ABCA12, RAB25, SERPINB3, SPINK5, KRT6C, NECTIN1, TMEM125, RHOD, CALML5, PROM2, EPN3, PERP, RBBP8NL, CBLC,
PRSS8, SYT8, GRHL2, SACK1B
